impaired leukocyte migration
Mus musculus, Mouse Genome Informatics, Mammalian Phenotype annotations of single-gene genotypes

impaired ability of blood leukocytes to move within or between different tissues and organs of the body by binding to high endothelial venules (HEV), then tethering and rolling along the luminal aspects of HEV

Identifier: MP:0020212
Synonyms: impaired leucocyte migration
Parent terms: is a abnormal leukocyte migration
Child terms with annotated genes: impaired B cell migration (7); impaired leukocyte tethering or rolling (20)

Genes whose perturbation gives this phenotype (6):
- Msn (moesin): Msn<tm1Sts>/Y PMID:22875842
- Plgrkt (plasminogen receptor, C-terminal lysine transmembrane protein): Plgrkt<tm1Lmls>/Plgrkt<tm1Lmls> PMID:27714956
- Ppp1r18 (protein phosphatase 1, regulatory subunit 18): Ppp1r18<em1Mgin>/Ppp1r18<em1Mgin> PMID:35766979; Ppp1r18<em3Mgin>/Ppp1r18<em3Mgin> PMID:35766979
- Rab13 (RAB13, member RAS oncogene family): Rab13<tm1.1Ktg>/Rab13<tm1.1Ktg> PMID:25074980
- Tmem102 (transmembrane protein 102): Tmem102<tm1.1Jyen>/Tmem102<tm1.1Jyen> PMID:23620790
- Tmem268 (transmembrane protein 268): Tmem268<em1Cheyy>/Tmem268<em1Cheyy> PMID:38730209

Further genes annotated to more specific terms (27):
Aoc3, B4gat1, Bmal1, Ccr2, Ccr6, Ccr7, Cd22, Cd44, Cd82, Chst4, Cxcl13, F2rl1, F3, Fas, Fut4, Galnt1, Gcnt1, Gmfg, Itgam, Itgb7, Mtor, Myo1g, Sell, Selp, Selplg,
Slc35c1, St3gal6
